Organism: Homo sapiens
Source: Harmonizome dataset HPO Gene-Disease Associations
Set type: phenotype
Association: gene-phenotype associations by mapping disease genes to disease phenotypes
Measurement: association by data aggregation

Genes (12):
- BAZ1B (bromodomain adjacent to zinc finger domain 1B)
- CLIP2 (CAP-Gly domain containing linker protein 2)
- ELN (elastin)
- FOXC2 (forkhead box C2)
- GPC3 (glypican 3)
- GTF2I (general transcription factor IIi)
- GTF2IRD1 (GTF2I repeat domain containing 1)
- LIMK1 (LIM domain kinase 1)
- RFC2 (replication factor C subunit 2)
- ROR2 (ROR family WNT receptor 2)
- TBL2 (transducin beta like 2)
- WNT5A (Wnt family member 5A)

Gene list: renal duplication
A congenital anomaly of the urinary tract, in which the kidney is duplicated and is drained via two separate renal pelves and ureters. (Human Phenotype Ontology, HP_0000075)
Link: http://compbio.charite.de/hpoweb/showterm?id=HP:0000075
